microRNA set: monoamine transmembrane transporter activity (GO:0008504)
Species: Rattus norvegicus
Database: miEAA, GO Annotations indirect mature

microRNAs (1):
- rno-miR-181a-5p
